plant organ morphogenesis
Arabidopsis thaliana, Gene Ontology annotations

The developmental process by which a plant organ is generated and organized.

Identifier: GO:1905392
Parent terms: is a anatomical structure morphogenesis; part of plant organ development
Child terms with annotated genes: leaf morphogenesis (89); root morphogenesis (341); bract morphogenesis (3); plant ovule morphogenesis (2); post-embryonic plant organ morphogenesis (129); specification of plant organ position (2); establishment of plant organ orientation (3); specification of plant organ axis polarity (9)
Aspect: biological process
Further genes annotated only to more specific terms: 459
Evidence codes: IBA biological aspect of ancestor; IEA electronic annotation; IMP mutant phenotype

Genes annotated directly (19):
- AGB1 (GTP binding protein beta 1): acts upstream of or within, IMP PMID:11752377
- AGD1 (ARF-GAP domain 1): involved in, IEA
- AIL5 (AINTEGUMENTA-like 5): acts upstream of or within, IMP PMID:9636071
- AIL6 (AINTEGUMENTA-like 6): acts upstream of or within, IMP PMID:9636071
- ANT (Integrase-type DNA-binding superfamily protein): acts upstream of or within, IMP PMID:9636071
- AT1G05577 (UPSTREAM OF FLC protein (DUF966)): involved in, IMP PMID:30737509
- AT1G32415 (pentatricopeptide (PPR) repeat-containing protein): acts upstream of or within, IMP PMID:12826624 | involved in, IBA
- AT2G28150 (UPSTREAM OF FLC protein (DUF966)): involved in, IMP PMID:30737509
- AT3G25430 (Polynucleotidyl transferase, ribonuclease H-like superfamily protein): acts upstream of or within, IMP PMID:12826624
- AT3G46110 (UPSTREAM OF FLC-like protein (DUF966)): involved in, IMP PMID:30737509
- AT5G10150 (UPSTREAM OF FLC protein (DUF966)): involved in, IMP PMID:30737509
- AT5G59790 (UPSTREAM OF FLC protein (DUF966)): involved in, IMP PMID:30737509
- ATHB-15 (Homeobox-leucine zipper family protein / lipid-binding START domain-containing protein): acts upstream of or within, IMP PMID:15705957
- BBM (Integrase-type DNA-binding superfamily protein): acts upstream of or within, IMP PMID:9636071
- ESR1 (Integrase-type DNA-binding superfamily protein): acts upstream of or within, IMP PMID:11752375
- KAN (Homeodomain-like superfamily protein): acts upstream of or within, IMP PMID:11395775
- RAP2.7 (uncharacterized protein): acts upstream of or within, IMP PMID:9636071
- SFC (ARF GTPase-activating protein): involved in, IEA
- SRD2 (snRNA activating complex family protein): acts upstream of or within, IMP PMID:12232244
